Organism: Homo sapiens
Source: miEAA, MNDR precursor

microRNAs (9):
hsa-mir-186, hsa-mir-503, hsa-mir-141, hsa-mir-200c, hsa-mir-206, hsa-mir-21, hsa-mir-135b, hsa-mir-200b, hsa-mir-200a

microRNA set: Carcinoma endometrioid endometrial
